Organism: Mus musculus
Source: Gene Ontology annotations
Aspect: biological process
Evidence codes: IBA biological aspect of ancestor; IEA electronic annotation; IMP mutant phenotype; ISO sequence orthology; ISS sequence or structural similarity

Genes annotated directly (6):
- Tecpr1 (tectonin beta-propeller repeat containing 1): involved in, IEA; ISO
- Clec16a (C-type lectin domain family 16, member A): involved in, IBA
- Tbc1d25 (TBC1 domain family, member 25): involved in, ISS; IBA; ISO
- Atg5 (autophagy related 5): involved in, IEA; ISO
- Cln3 (CLN3 lysosomal/endosomal transmembrane protein, battenin): involved in, IMP PMID:26450516
- Atg12 (autophagy related 12): involved in, IEA; ISO

Further genes annotated to more specific terms (12):
Smcr8, Calcoco2, Tom1, Rubcn, Phf23, Igtp, Adrb2, Tmem39a, Irgm2, Ubqln4, Fyco1, Irgm1

GO term: regulation of autophagosome maturation
Any process that modulates the frequency, rate or extent of autophagosome maturation.
Identifier: GO:1901096
Synonyms: regulation of autophagic vacuole fusion; regulation of autophagosome fusion
Parent terms: is a regulation of macroautophagy; is a regulation of organelle organization; is a regulation of protein-containing complex disassembly
Regulates: regulates autophagosome maturation
Child terms with annotated genes: negative regulation of autophagosome maturation (5); positive regulation of autophagosome maturation (9)
